Disease: extrahepatic bile duct adenocarcinoma
Species: Homo sapiens
Database: Alliance of Genome Resources disease annotations
Description: An extrahepatic bile duct carcinoma that derives from epithelial cells of glandular origin.
Identifier: DOID:3495
Synonyms: adenocarcinoma of extrahepatic bile duct; extrahepatic cholangiocarcinoma; extrahepatic cholangiocarcinomas
Parent terms: is a extrahepatic bile duct carcinoma; is a bile duct adenocarcinoma
Evidence codes: IAGP association of genotype and phenotype; IEP expression pattern

Associated genes (4):
- BAP1 (BRCA1 associated deubiquitinase 1): implicated, IAGP PMID:25536104
- PBRM1 (polybromo 1): implicated, IAGP PMID:25536104
- RAC1 (Rac family small GTPase 1): marker, IEP PMID:21537609
- SLC7A5 (solute carrier family 7 member 5): marker, IEP PMID:24890221
